# RNA metabolic process

Organism: Sus scrofa
Source: Gene Ontology annotations
Aspect: biological process
Further genes annotated only to more specific terms: 1319
Evidence codes: IEA electronic annotation

The cellular chemical reactions and pathways involving RNA, ribonucleic acid, one of the two main type of nucleic acid, consisting of a long, unbranched macromolecule formed from ribonucleotides joined in 3',5'-phosphodiester linkage.

Genes annotated directly: involved in, IEA (13):
- MTPAP (mitochondrial poly(A) polymerase)
- TUT7 (terminal uridylyl transferase 7)
- TENT2 (terminal nucleotidyltransferase 2)
- NCBP1 (nuclear cap binding protein subunit 1)
- TUT1 (terminal uridylyl transferase 1, U6 snRNA-specific)
- WDR74 (WD repeat domain 74)
- XRN2 (5'-3' exoribonuclease 2)
- RNASEH2A (ribonuclease H2 subunit A)
- TSN (translin)
- XRN1 (5'-3' exoribonuclease 1)
- TOE1 (target of EGR1, exonuclease)
- REXO2 (RNA exonuclease 2)
- DDX54 (DEAD-box helicase 54)

Identifier: GO:0016070
Synonyms: RNA metabolism
Parent terms: is a nucleic acid metabolic process
Child terms with annotated genes: RNA exon ligation (3); mitochondrial RNA metabolic process (47); tRNA metabolic process (179); RNA catabolic process (145); RNA modification (142); miRNA metabolic process (9); mRNA metabolic process (436); rRNA metabolic process (209); snRNA metabolic process (51); sno(s)RNA metabolic process (11); RNA biosynthetic process (1199); RNA repair (1); RNA decapping (13)
